# bacterial pneumonia

Organism: Drosophila melanogaster
Source: Alliance of Genome Resources disease annotations
Evidence codes: IEA electronic annotation

A pneumonia involving inflammation of the lungs caused by bacteria.

Associated genes (23):
- Cat (Catalase): implicated via orthology, IEA based on Cat (Rno)
- CatB (Catalase B): implicated via orthology, IEA based on Cat (Rno)
- cd (cardinal): marker via orthology, IEA based on MPO (Hsa)
- CG10211 (uncharacterized protein): marker via orthology, IEA based on MPO (Hsa)
- Cht10 (Chitinase 10): marker via orthology, IEA based on CHI3L1 (Hsa)
- Cht7 (Chitinase 7): marker via orthology, IEA based on CHI3L1 (Hsa)
- Cht9 (Chitinase 9): marker via orthology, IEA based on CHI3L1 (Hsa)
- cysu (Curly Su): marker via orthology, IEA based on MPO (Hsa)
- Gprk1 (G protein-coupled receptor kinase 1): marker via orthology, IEA based on GRK2 (Hsa)
- Idgf1 (Imaginal disc growth factor 1): marker via orthology, IEA based on CHI3L1 (Hsa)
- Idgf2 (Imaginal disc growth factor 2): marker via orthology, IEA based on CHI3L1 (Hsa)
- Idgf3 (Imaginal disc growth factor 3): marker via orthology, IEA based on CHI3L1 (Hsa)
- Idgf4 (Imaginal disc growth factor 4): marker via orthology, IEA based on CHI3L1 (Hsa)
- Idgf5 (Imaginal disc growth factor 5): marker via orthology, IEA based on CHI3L1 (Hsa)
- Idgf6 (Imaginal disc growth factor 6): marker via orthology, IEA based on CHI3L1 (Hsa)
- lectin-21Cb (lectin-21Cb): marker via orthology, IEA based on Sftpd (Rno)
- lectin-24A (lectin-24A): marker via orthology, IEA based on SFTPD (Hsa)
- mys (myospheroid): marker via orthology, IEA based on Itgb3 (Rno)
- Pxt (Peroxinectin-like): marker via orthology, IEA based on MPO (Hsa)
- Sap-r (Saposin-related): implicated via orthology, IEA based on SFTPB (Hsa) | marker via orthology, IEA based on SFTPB (Hsa)
- Tehao (tehao): implicated via orthology, IEA based on Tlr2 (Rno), Tlr6 (Rno)
- Tl (Toll): implicated via orthology, IEA based on Tlr2 (Rno), Tlr6 (Rno)
- Toll-9 (Toll-9): implicated via orthology, IEA based on Tlr2 (Rno), Tlr6 (Rno)

Further genes annotated to more specific terms (6):
Acer, Ance, Ance-2, Ance-3, Ance-4, Ance-5

Identifier: DOID:874
Synonyms: bacterial pneumonias; gram-negative pneumonia; pneumonia due to other gram-negative bacteria
Parent terms: is a pneumonia; is a Bacterial Lung Diseases
Child terms with annotated genes: aspiration pneumonia (6)
